# transcription regulator inhibitor activity

Organism: Bos taurus
Source: Gene Ontology annotations
Aspect: molecular function
Evidence codes: IBA biological aspect of ancestor; IEA electronic annotation; ISS sequence or structural similarity

A molecular function regulator that inhibits the activity of a transcription regulator via direct binding and/or post-translational modification.

Genes annotated directly (3):
- SMAD7 (SMAD family member 7): enables, IBA; IEA
- NKX3-1 (NK3 homeobox 1): enables, ISS; IEA
- SNIP1 (Smad nuclear interacting protein 1): enables, IBA; IEA

Genes annotated directly: enables, IEA (24):
- TCF23 (transcription factor 23)
- ID3 (inhibitor of DNA binding 3)
- TRIB1 (tribbles pseudokinase 1)
- HES6 (hes family bHLH transcription factor 6)
- NR0B2 (nuclear receptor subfamily 0 group B member 2)
- SIRT1 (sirtuin 1)
- LEF1 (lymphoid enhancer binding factor 1)
- ZNF451 (zinc finger protein 451)
- WWP2 (WW domain containing E3 ubiquitin protein ligase 2)
- PIAS1 (protein inhibitor of activated STAT 1)
- NFKBIL1 (NFKB inhibitor like 1)
- ID2 (inhibitor of DNA binding 2)
- ID4 (inhibitor of DNA binding 4)
- HEXIM1 (HEXIM P-TEFb complex subunit 1)
- SIN3A (SIN3 transcription regulator family member A)
- NCOA2 (nuclear receptor coactivator 2)
- DACT1 (dishevelled binding antagonist of beta catenin 1)
- DNAJB1 (DnaJ heat shock protein family (Hsp40) member B1)
- TAF3 (TATA-box binding protein associated factor 3)
- DAXX (death domain associated protein)
- CTNNBIP1 (catenin beta interacting protein 1)
- LYAR (Ly1 antibody reactive)
- PKD1 (polycystin 1, transient receptor potential channel interacting)
- ELK1 (ETS transcription factor ELK1)

Identifier: GO:0140416
Parent terms: is a molecular function inhibitor activity
